Organism: Homo sapiens
Source: DGIdb

Targets (7):
- ATXN2 (ataxin 2): DTC
- HSP90AA1 (heat shock protein 90 alpha family class A member 1): DTC
- KDM4E (lysine demethylase 4E): DTC
- EHMT2 (euchromatic histone lysine methyltransferase 2): DTC
- BAZ2B (bromodomain adjacent to zinc finger domain 2B): DTC
- MAPT (microtubule associated protein tau): DTC
- KDM4A (lysine demethylase 4A): DTC

Compound: NSC-402083
